Phenotype: approximate vulval location variant
Species: Caenorhabditis elegans
Database: WormBase phenotype annotations
Description: Any variation in the mating process that includes the male stopping at the vulva (usually after backing) compared to control. In C. elegans general vulva location (stopping) requires the hook sensillum.
Identifier: WBPhenotype:0004009
Parent terms: is a vulva location variant

Genes whose perturbation gives this phenotype (1):
- lov-3: (allele) WBPaper00053325
